# PMC9301135-DataSheet1.xlsx-up Matrisome Genes TF pert-Unnamed 13

Organism: Homo sapiens
Source: Enrichr library Rummagene signatures
Set type: gene sets mined from supplementary tables of open-access papers
Resource: https://rummagene.com/

Labelled up (20):
- INHBB (inhibin subunit beta B)
- WNT7B (Wnt family member 7B)
- CTSE (cathepsin E)
- CSF2 (colony stimulating factor 2)
- MMP9 (matrix metallopeptidase 9)
- COL22A1 (collagen type XXII alpha 1 chain)
- HGFAC (HGF activator)
- SDC3 (syndecan 3)
- SEMA3A (semaphorin 3A)
- ADAMDEC1 (ADAM like decysin 1)
- TECTB (tectorin beta)
- LTBP3 (latent transforming growth factor beta binding protein 3)
- PLXNB2 (plexin B2)
- THBS1 (thrombospondin 1)
- CLEC3B (C-type lectin domain family 3 member B)
- ITLN1 (intelectin 1)
- DMP1 (dentin matrix acidic phosphoprotein 1)
- PTN (pleiotrophin)
- ITLN2 (intelectin 2)
- LGI4 (leucine rich repeat LGI family member 4)

Study: PMC9301135
